Factor: rnt-1 (Runt-related transcription factor rnt-1) (part 1 of 2)
Species: Caenorhabditis elegans
Database: GTRD 18.06
Method: at least one ChIP-seq meta-cluster of the factor in the promoter, -1000 to +100 bp from the transcription start site

Bound genes (3148):
21ur-10063, 21ur-10079, 21ur-10153, 21ur-10291, 21ur-1041, 21ur-10433, 21ur-10547, 21ur-10649, 21ur-10710, 21ur-10803, 21ur-1087, 21ur-10890, 21ur-10927, 21ur-11063, 21ur-11143, 21ur-11261, 21ur-11300, 21ur-11359, 21ur-11384, 21ur-1139, 21ur-11480, 21ur-11529, 21ur-11542, 21ur-11572, 21ur-11589,
21ur-11598, 21ur-11631, 21ur-1165, 21ur-1167, 21ur-11689, 21ur-11734, 21ur-11798, 21ur-12013, 21ur-12119, 21ur-12218, 21ur-12231, 21ur-12279, 21ur-12378, 21ur-12468, 21ur-12485, 21ur-12530, 21ur-1261, 21ur-12705, 21ur-12756, 21ur-12794, 21ur-12807, 21ur-12859, 21ur-13046, 21ur-13076, 21ur-13138,
21ur-13200, 21ur-13202, 21ur-13318, 21ur-13444, 21ur-13480, 21ur-13533, 21ur-13544, 21ur-13550, 21ur-13576, 21ur-1359, 21ur-13616, 21ur-13651, 21ur-1368, 21ur-13751, 21ur-138, 21ur-13979, 21ur-14023, 21ur-14025, 21ur-14027, 21ur-14151, 21ur-14160, 21ur-14295, 21ur-14312, 21ur-14318, 21ur-14334,
21ur-14338, 21ur-14492, 21ur-14629, 21ur-14633, 21ur-14646, 21ur-14736, 21ur-14776, 21ur-14788, 21ur-14806, 21ur-14922, 21ur-14949, 21ur-150, 21ur-15008, 21ur-15048, 21ur-15064, 21ur-15082, 21ur-15099, 21ur-15148, 21ur-15210, 21ur-15223, 21ur-15257, 21ur-15409, 21ur-15445, 21ur-15491, 21ur-15522,
21ur-15550, 21ur-15670, 21ur-1572, 21ur-1580, 21ur-1591, 21ur-1607, 21ur-1645, 21ur-1867, 21ur-1908, 21ur-192, 21ur-2216, 21ur-2298, 21ur-2354, 21ur-2361, 21ur-2369, 21ur-2427, 21ur-2459, 21ur-2462, 21ur-2546, 21ur-270, 21ur-2771, 21ur-2786, 21ur-2830, 21ur-2888, 21ur-2946,
21ur-3019, 21ur-3045, 21ur-3150, 21ur-3285, 21ur-3359, 21ur-3500, 21ur-356, 21ur-3625, 21ur-3718, 21ur-3741, 21ur-3824, 21ur-3838, 21ur-3995, 21ur-409, 21ur-4166, 21ur-4225, 21ur-4254, 21ur-4612, 21ur-4615, 21ur-4621, 21ur-4841, 21ur-4907, 21ur-4977, 21ur-5229, 21ur-5279,
21ur-5389, 21ur-5406, 21ur-5470, 21ur-5528, 21ur-5535, 21ur-5629, 21ur-5867, 21ur-5899, 21ur-6059, 21ur-6081, 21ur-6139, 21ur-6144, 21ur-6245, 21ur-6294, 21ur-6489, 21ur-6499, 21ur-6510, 21ur-6661, 21ur-6715, 21ur-6742, 21ur-6749, 21ur-6798, 21ur-6829, 21ur-718, 21ur-7216,
21ur-7300, 21ur-7725, 21ur-7760, 21ur-7824, 21ur-7899, 21ur-7936, 21ur-8122, 21ur-8263, 21ur-8297, 21ur-844, 21ur-847, 21ur-8481, 21ur-8604, 21ur-8645, 21ur-8701, 21ur-8703, 21ur-8766, 21ur-8796, 21ur-8802, 21ur-8835, 21ur-8844, 21ur-8870, 21ur-8889, 21ur-8961, 21ur-9015,
21ur-9060, 21ur-9098, 21ur-9309, 21ur-9319, 21ur-932, 21ur-936, 21ur-941, 21ur-944, 21ur-9639, 21ur-9650, aak-2, aakg-3, aakg-4, aakg-5, aars-1, abcf-2, abts-3, acdh-13, acdh-9, acl-1, aco-1, aco-2, acr-15, acr-7, acs-12,
acs-16, acs-19, act-1, act-2, act-3, act-4, acy-1, acy-3, adh-1, adm-2, adm-4, adr-1, agl-1, ags-3, agt-2, agxt-1, AH10.8, AH9.7, aha-1, ahcy-1, ahsa-1, aipl-1, air-1, ajm-1, aka-1,
akap-1, akap-17A, akir-1, alfa-1, alg-1, alg-2, alg-5, algn-13, algn-14, algn-5, algn-6, alh-1, alh-8, allo-1, aly-2, amx-3, anmt-1, anmt-2, anr-3, anr-43, anr-58, ant-1.1, apa-2, app-1, aps-1,
apy-1, aqp-2, aqp-9, arf-1, ari-1.1, arid-1, arrd-18, arrd-21, arv-1, asb-2, asd-1, asd-2, asg-2, ash-2, atad-3, atf-4, atf-6, atfs-1, atg-13, atg-16.2, atg-18, atg-2, atgp-1, atgp-2, atn-1,
atp-1, atp-2, atp-4, atp-5, attf-2, attf-3, atx-2, B0024.11, B0035.3, B0041.8, B0041.9, B0212.t1, B0228.t1, B0273.112, B0280.22, B0285.3, B0303.4, B0310.1, B0334.12, B0350.80, B0350.83, B0350.84, B0350.t1, B0365.10, B0379.1,
B0379.10, B0379.11, B0379.7, B0393.10, B0393.12, B0457.2, B0464.6, B0464.9, B0495.12, B0495.9, B0496.12, B0511.17, B0523.6, B0546.4, bag-1, bath-36, bath-42, bcl-7, best-23, bir-1, bir-2, bmy-1, bop-1, brc-1, bre-1,
btb-14, btbd-10, btf-1, C01A2.1, C01B10.49, C01B10.9, C01B9.6, C01C4.5, C01G10.10, C01G10.7, C01G10.9, C01G12.12, C01G6.13, C02B4.3, C02B4.8, C02B4.t1, C02B4.t2, C02C6.6, C02D5.2, C02F12.t1, C02F4.9, C02F5.10, C02F5.15, C03A3.2, C04A11.t1,
C04A2.16, C04E7.t1, C04G6.12, C04G6.2, C05B10.19, C05B5.12, C05C10.3, C05D2.13, C05D2.16, C05D9.10, C05D9.11, C05D9.3, C05E4.16, C05G6.t1, C05H8.3, C05H8.4, C06A1.4, C06A1.9, C06A5.3, C06B3.6, C06B3.7, C06B8.15, C06B8.t3, C06G1.t1, C07A12.19,
C07A4.4, C07A4.5, C07A4.6, C07A4.8, C07A9.14, C07A9.9, C07E3.15, C07E3.9, C07H6.12, C07H6.16, C07H6.2, C08D8.3, C08D8.6, C08F8.13, C08F8.9, C09B7.2, C09E7.4, C09E7.7, C09G5.7, C09G9.1, C09H10.5, C10C6.8, C10F3.15, C10G8.9, C11D2.4,
C11G6.6, C13F10.1, C13F10.7, C13G3.6, C13G3.8, C14A11.9, C14B9.13, C14B9.14, C14B9.t1, C14B9.t2, C14C10.8, C14F11.15, C14F11.26, C14F11.29, C14F11.31, C14F11.t1, C14F5.10, C14F5.11, C15C6.3, C15H7.9, C15H9.9, C16A3.11, C16B8.t2, C16B8.t3, C16C10.4,
C16C2.7, C16C8.t1, C16C8.t2, C16D9.10, C16D9.11, C16D9.12, C16D9.13, C16D9.14, C16D9.t2, C16D9.t3, C16H3.3, C16H3.6, C16H3.t1, C17B7.2, C17C3.22, C17E4.10, C17E4.17, C17G1.9, C17G10.14, C17H12.2, C18A11.13, C18A3.12, C18A3.14, C18B12.4, C18B12.9,
C18B2.3, C18B2.4, C18E9.5, C18F3.11, C18G1.1, C18H7.16, C23F12.7, C23G10.7, C24F3.2, C24F3.7, C24G6.10, C24G6.12, C24H10.2, C24H11.13, C24H11.2, C24H11.t1, C25A1.1, C25A1.15, C25A1.16, C25A11.2, C25D7.18, C25F6.10, C25F6.12, C25F6.15, C25F6.t2,
C25F6.t3, C26B2.7, C26C6.12, C26D10.3, C26D10.4, C26E1.7, C26E6.16, C27A7.5, C27B7.6, C27B7.7, C27C12.1, C27C12.4, C27D11.2, C27D11.3, C27F2.10, C27F2.9, C27H5.9, C27H6.5, C28A5.10, C28A5.11, C28A5.12, C28A5.7, C28A5.t2, C28A5.t3, C28G1.2,
C28G1.8, C28G1.9, C28G1.t1, C29E4.12, C29E4.15, C29F5.1, C29F5.11, C29F7.t2, C30C11.14, C30E1.9, C30F12.4, C30F2.6, C30G4.4, C31E10.5, C31E10.6, C32A9.2, C32A9.6, C32D5.11, C32E12.4, C33A11.2, C33A12.3, C33A12.4, C33B4.4, C33G3.10, C33G3.11,
C33G3.12, C33G3.t2, C34B4.2, C34B7.1, C34C12.2, C34C12.8, C34D10.1, C34E10.10, C34F11.10, C34F11.14, C34G6.13, C35B8.6, C35E7.t1, C36A4.12, C36B1.16, C36E6.11, C36E8.11, C36F7.10, C36F7.11, C36F7.15, C36F7.23, C37A2.8, C37A2.t1, C37C3.16, C37C3.2,
C37C3.9, C37H5.15, C37H5.16, C37H5.5, C38C6.9, C38C6.t1, C39F7.5, C39F7.7, C40H5.13, C40H5.t1, C41C4.11, C41C4.9, C42D4.18, C42D8.14, C42D8.t1, C43G2.30, C43G2.t1, C44B12.9, C44B7.11, C44B7.15, C44B7.t1, C45B11.8, C45B11.9, C45G9.11, C45G9.2,
C46C11.3, C46C2.8, C46F11.4, C46G7.110, C46H11.6, C47C12.8, C47D12.2, C47E8.4, C47G2.3, C47G2.4, C47G2.6, C48B6.13, C48D5.7, C48E7.6, C49A1.10, C49A9.10, C49F8.5, C49F8.9, C50B6.3, C50F4.4, C51E3.8, C51E3.9, C51F7.3, C51F7.4, C52B9.16,
C52E4.14, C52E4.8, C53A5.18, C53B4.3, C53B7.8, C53C7.t1, C53C7.t2, C53D6.19, C53D6.20, C53D6.21, C54C6.9, C54E10.6, C54E4.10, C54G4.7, C54G7.16, C54H2.10, C55A6.1, C55A6.10, C56A3.4, C56A3.5, C56C10.15, C56G2.15, cacn-1, cah-5, cal-1,
calm-1, calu-1, calu-2, cam-1, cap-1, cap-2, cav-2, cbp-1, ccar-1, ccch-1, ccch-3, ccd-5, ccdc-47, ccg-1, ccm-3, cct-1, cct-2, cct-5, cct-7, cct-8, ccz-1, cdc-14, cdc-37, cdc-42, cdc-48.1,
cdc-73, cdk-4, cdk-7, cdk-9, cdkr-3, cdl-1, cdt-2, cebp-1, cebp-2, cec-5, ced-5, cee-1, ceh-13, ceh-38, ceh-39, ceh-74, cel-1, cept-1, cept-2, cest-5.1, cfim-1, cgh-1, chaf-1, chaf-2, chd-7,
chmp-7, chst-1, ciao-2B, cids-2, cisd-3.2, citk-1, citk-2, clc-9, clec-115, clec-126, clec-149, clec-53, clec-57, clh-5, clik-1, clp-4, clpp-1, clr-1, cls-2, cls-3, clsp-1, clu-1, cmk-1, cmtr-1, cnb-1,
cnk-1, coa-3, coa-4, coel-1, cof-2, cogc-2, cogc-3, cogc-6, col-185, col-2, col-38, col-55, col-63, col-66, col-71, col-8, copd-1, copg-1, copz-1, cox-4, cox-5A, cox-5B, cox-6A, cox-6B, cox-6C,
cpf-1, cpf-2, cpg-4, cpg-8, cpg-9, cpi-2, cpn-3, cpr-9, cpsf-1, cpt-2, cpz-1, crt-1, csb-1, cTel17.1, cTel17.2, ctf-4, cts-1, cul-4, cup-16, cup-2, cwc-15, cwf-19L1, cwn-1, cyc-1, cyc-2.1,
cye-1, cyn-10, cyn-4, cyn-5, cyn-7, cyn-8, cyp-13A2, cyp-33C8, czw-1, D1005.10, D1005.4, D1007.20, D1007.22, D1046.10, D1046.11, D1046.6, D1046.t1, D1086.12, D1086.3, D2005.4, D2021.5, D2021.6, D2024.15, D2024.4, D2030.2,
D2063.1, D2096.14, dad-1, daf-10, daf-15, daf-16, daf-19, daf-3, daf-31, dagl-2, dao-5, dap-1, dbt-1, dcn-1, dcp-66, dcs-1, ddo-2, ddp-1, ddx-15, decr-1.1, del-10, dhhc-4, dhs-1, dhs-25, dhs-8,
dif-1, din-1, dip-2, dlc-1, dlc-3, dld-1, dnc-2, dnc-4, dnj-10, dnj-11, dnj-12, dnj-13, dnj-19, dnj-20, dnj-28, dnj-29, dnj-5, dnj-9, dohh-1, dot-1.1, dph-2, dpm-3, dpy-22, dpy-23, dpy-27,
dpy-30, drap-1, dre-1, drr-2, dsh-1, duo-3, dur-1, dvc-1, DY3.11, DY3.8, dyc-1, dyn-1, E01A2.9, E01G4.7, E01G6.11, E01H11.t1, E02D9.1, E02H1.1, E03E2.t1, E04F6.6, eaf-1, ears-2, eas-1, eat-16, eat-6,
ech-2, eco-1, ecps-1, edc-4, eea-1, eef-1A.1, eef-1A.2, eef-1B.1, eef-1G, eef-2, eel-1, eelo-2, efa-6, efhd-1, EGAP1.1, EGAP1.4, EGAP4.1, egg-5, egl-30, egl-4, egl-44, ehbp-1, ehs-1, eif-2Bbeta, eif-2Bdelta,
eif-2beta, eif-3.B, eif-3.C, eif-3.D, eif-3.E, eif-3.G, eif-3.I, eif-4A3, ekl-5, ekl-6, elo-1, elof-1, elpc-1, elt-1, emb-1, enee-1, enpl-1, enri-1, ent-2, enu-3.1, eor-2, epc-1, epg-5, epi-1, epn-1,
ept-1, erfa-3, erh-1, evl-14, evl-18, exc-5, exoc-7, exos-2, exos-8, exos-9, F01D4.5, F01D5.12, F01G12.10, F01G12.12, F01G4.6, F02A9.8, F02A9.9, F02C12.3, F02D10.11, F02D10.12, F02D10.14, F02D10.t2, F02E9.5, F02H6.72, F02H6.t1,
F07A11.10, F07A11.15, F07C3.14, F07F6.8, F07H5.3, F07H5.5, F08B6.1, F08B6.6, F08B6.7, F08F3.12, F08G12.3, F08G2.10, F08G2.13, F08G2.5, F08H9.11, F09A5.11, F09A5.3, F09B9.7, F09B9.t1, F09D5.5, F09D5.9, F09E10.10, F09E10.14, F09E5.11, F09E5.18,
F09E5.22, F09E5.3, F09E5.9, F09F7.6, F09G2.14, F09G2.2, F10C1.16, F10C1.t1, F10E9.11, F10E9.4, F10E9.5, F10E9.7, F11C1.1, F11C3.1, F11H8.6, F12D9.t2, F12F6.11, F12F6.12, F12F6.13, F12F6.14, F12F6.17, F12F6.18, F12F6.19, F13A7.14, F13B12.1,
F13B12.13, F13D11.13, F13D11.15, F13D11.19, F13D11.3, F13D11.9, F13D12.10, F13H8.2, F14B4.4, F14B4.t1, F14B4.t2, F14B8.t1, F14F7.6, F14F7.t1, F14H8.10, F14H8.t1, F15B9.14, F15B9.t1, F15G9.5, F15G9.8, F15G9.9, F15G9.t1, F15G9.t2, F17C11.11, F17C11.15,
F17C11.16, F17C11.24, F17C8.10, F17C8.12, F17C8.3, F17C8.8, F17E5.2, F17H10.1, F18C5.13, F18C5.t1, F18G5.6, F18H3.1, F19D8.9, F19G12.9, F19H6.t1, F20D12.10, F20D12.12, F20D6.10, F21C10.10, F21C10.3, F21C3.t1, F21D12.3, F21D5.7, F21F12.2, F22B3.16,
F22B7.15, F22B7.t3, F22D3.4, F22D3.7, F22D6.14, F22E12.10, F22E12.9, F22F1.5, F22F1.6, F22F1.9, F22F1.t5, F22F1.t6, F22F1.t7, F22F7.7, F22G12.t1, F23D12.7, F25B5.3, F25D1.11, F25D7.11, F25D7.9, F25E5.1, F25E5.8, F25F2.1, F25F6.4, F25F6.t1,
F25F6.t2, F25G6.9, F25H2.15, F25H9.7, F26A3.4, F26E4.14, F26E4.16, F26F12.11, F26F12.15, F26F12.3, F26F4.14, F26F4.8, F26F4.9, F26G1.1, F27D4.4, F27D4.7, F28A12.5, F28A12.7, F28A12.8, F28C10.3, F28C6.11, F28D1.13, F28F5.11, F28F5.15, F28F5.t1,
F28F8.12, F28F8.t3, F28H6.7, F28H6.9, F28H6.t1, F29A7.3, F29A7.6, F29C4.12, F29C4.9, F29C4.t1, F29G9.10, F30A10.16, F30H5.4, F31B12.3, F31B12.6, F31B12.t1, F31D4.2, F31E8.8, F31F7.5, F31F7.6, F32A11.1, F32A6.12, F32A6.t1, F32B4.t1, F32B5.7,
F32B5.9, F32D8.13, F32D8.14, F32D8.5, F32E10.10, F33A8.11, F33C8.4, F33C8.7, F33C8.9, F33G12.t1, F33H2.3, F34D10.4, F34H10.7, F34H10.t1, F35A5.8, F35D11.4, F35H8.10, F35H8.t1, F36A2.7, F36A2.9, F36F2.1, F36H1.13, F36H12.14, F36H12.65, F36H12.66,
F37A8.1, F37D6.10, F37F2.2, F37F2.4, F37H8.5, F37H8.6, F38A5.2, F38B7.15, F38B7.16, F38B7.3, F38E11.10, F38E11.14, F38E11.9, F38E9.8, F38G1.t2, F38H4.15, F39B1.5, F39B1.t1, F39B2.14, F39C12.1, F39H2.3, F40A3.6, F40B5.2, F40F11.3, F40F11.5,
F40F4.7, F40F9.10, F40F9.14, F40F9.15, F40F9.3, F40H3.16, F40H3.9, F41A4.3, F41A4.t1, F41D3.16, F41D9.15, F41D9.t1, F41D9.t2, F41D9.t3, F41G4.11, F41H10.4, F42A10.12, F42A10.t1, F42A10.t2, F42C5.14, F42C5.16, F42D1.t1, F42F12.14, F42F12.t1, F42G8.16,
F42H10.13, F43A11.8, F43C11.14, F43C11.6, F43C9.t1, F43G6.8, F44A2.10, F44A2.t1, F44B9.11, F44E2.7, F44E2.8, F44E2.9, F44E5.16, F44E5.4, F44E5.5, F44E7.13, F44E7.14, F44E7.15, F44E7.17, F44E7.4, F44E7.9, F45B8.9, F46B6.15, F46C5.6, F46C8.16,
F46C8.17, F46E10.3, F46F2.9, F46F6.6, F46G11.19, F46G11.t1, F46G11.t2, F46H5.2, F46H5.4, F46H5.9, F47B10.11, F47B10.8, F47B7.11, F47B7.12, F47D12.9, F47E1.13, F47E1.t1, F47G4.9, F47G6.t1, F48A11.4, F48E3.11, F48E8.8, F48F7.5, F48G7.4, F49C12.9,
F49D11.t1, F49D11.t2, F49E2.5, F49E2.t1, F52D10.12, F52D10.7, F52H2.1, F53A2.9, F53C11.5, F53C3.6, F53E10.6, F53E4.1, F53F4.12, F53G12.12, F53G12.16, F53H4.4, F53H4.6, F54B11.9, F54C4.4, F54C9.12, F54C9.14, F54C9.16, F54C9.17, F54D10.5, F54D12.16,
F54D5.18, F54D5.22, F54D5.9, F54D8.6, F54D8.7, F54E2.1, F54E2.8, F54E4.6, F54E7.10, F54E7.11, F54H12.9, F54H5.10, F55A11.1, F55A11.10, F55A11.11, F55A11.13, F55C10.8, F55F3.8, F55F3.t1, F55F3.t2, F55G7.1, F55G7.6, F55G7.t2, F55H12.7, F56A8.10,
F56C3.t1, F56C9.10, F56D1.15, F56D1.8, F56F3.10, F56F3.11, F56F4.10, F56F4.11, F56F4.t2, F56G4.6, F56H11.10, F56H11.11, F56H11.8, F56H11.9, F57A10.2, F57A8.1, F57B10.17, F57C2.5, F57F5.t1, F57G12.1, F57G12.6, F58A3.6, F58B3.6, F58B4.10, F58B4.9,
F58D5.t1, F58F12.1, F58F6.10, F58H7.9, F59A6.11, F59A7.8, F59B10.7, F59C12.10, F59C12.11, F59C12.4, F59C12.9, F59C12.t3, F59C6.15, F59C6.17, F59C6.18, F59C6.19, F59E12.14, F59F5.9, fahd-1, famh-136, fan-1, far-1, far-2, fbxb-58, fbxb-85,
fbxl-2, fbxl-4, fce-2, fdx-2, fib-1, fkb-1, fkb-2, fkb-5, fkb-6, fkh-7, flcn-1, fld-1, fli-1, fln-1, fln-2, folt-1, fre-1, ftt-2, fubl-2, fum-1, fust-1, fzr-1, gakh-1, gclm-1, gcn-2,
gcy-33, gei-4, gei-6, gfi-2, gfi-3, gfm-1, git-1, gldi-2, gldi-8, gln-1, gln-3, glo-4, glr-6, gly-12, gly-5, gly-9, gmeb-1, gmps-1, gna-1, gob-1, got-2.2, gpa-1, gpap-1, gpb-2, gpc-2,
gpr-2, grld-1, gsnl-1, gsox-1, gst-27, gstk-2, gsy-1, gtf-2E2, gut-2, gyf-1, gyg-1, H01A20.3, H01A20.4, H03A11.6, H04D03.5, H05G16.3, H06A10.3, H06A10.t1, H06I04.11, H06I04.12, H06I04.13, H08J11.11, H08J11.13, H08J11.t3, H08J11.t4,
H08J11.t5, H09I01.2, H12I19.115, H13N06.10, H13N06.9, H14A12.8, H18N23.2, H27M09.5, H27M09.6, H28G03.2, H35N09.t1, H35N09.t2, H36N01.1, H36N01.4, H38K22.8, H41C03.3, hach-1, haf-2, haf-3, hat-1, hcp-6, hda-1, hda-11, hda-6, hel-1,
hex-3, hgap-2, hif-1, hil-3, him-10, him-17, him-4, hint-3, hira-1, his-24, his-3, his-31, his-32, his-37, his-4, his-42, his-5, his-59, his-6, his-60, his-67, his-68, his-72, hlb-1, hlh-1,
hlh-11, hlh-30, hmg-1.1, hmg-11, hmg-6, hmgr-1, hpo-11, hpo-9, hpr-17, hpr-9, hrpa-1, hrpf-1, hrpl-1, hrpr-1, hrpu-1, hrpu-2, hsd-2, hsp-1, hsp-110, hsp-12.6, hsp-3, hsp-6, hsp-60, hsp-90, hsr-9,
hst-2, hst-6, hxk-2, hxk-3, hyls-1, icd-1, icl-1, idha-1, idhb-1, idhg-1, idhg-2, ifet-1, iff-2, ift-43, ift-81, ify-1, ikb-1, ile-2, ima-1, ima-2, ima-3, imb-1, immt-1, imp-2, ins-39,
intk-1, ints-11, ints-2, ints-4, ints-5, ints-8, ipla-6, ippk-1, irx-1, iscu-1, islo-1, isp-1, isw-1, isy-1, jhdm-1, jmjc-1, jph-1, jtr-1, jun-1, K01A12.9, K01A12.t2, K01A12.t4, K01A12.t5, K01A6.13, K01A6.20
